# DESOGESTREL

Organism: Homo sapiens
Source: DSigDB
Evidence: approved drug, ChEMBL activity

Targets (1):
- GMNN (geminin DNA replication inhibitor): Potency 13335.9 nM
